# carbohydrate derivative transport

Organism: Aspergillus nidulans FGSC A4
Source: Gene Ontology annotations
Aspect: biological process
Evidence codes: IEA electronic annotation

The directed movement of a carbohydrate derivative into, out of or within a cell, or between cells, by means of some agent such as a transporter or pore.

Genes annotated directly (2):
- ANIA_10604 (uncharacterized protein): involved in, IEA
- pmp47 (putative peroxisomal membrane protein Pmp47): involved in, IEA

Further genes annotated to more specific terms (24):
amcA, ANIA_00257, ANIA_02053, ANIA_02173, ANIA_03948, ANIA_04064, ANIA_04209, ANIA_05269, ANIA_05493, ANIA_05801, ANIA_06834, ANIA_06898, ANIA_06920, ANIA_07106, ANIA_07119, ANIA_07344, ANIA_07955, ANIA_10303, ANIA_10676, gmt1, gmt2, hut1, pxa1, snf7

Identifier: GO:1901264
Parent terms: is a transport
Child terms with annotated genes: nucleotide-sugar transmembrane transport (6); nucleoside transport (2); purine ribonucleotide transport (13); glycoside transport (3); 5-amino-1-ribofuranosylimidazole-4-carboxamide transmembrane transport (1)
